Disease: autosomal recessive osteopetrosis 1
Species: Saccharomyces cerevisiae S288C
Database: Alliance of Genome Resources disease annotations
Description: An osteopetrosis characterized by autosomal recessive inheritance that has material basis in homozygous or compound heterozygous mutation in the TCIRG1 gene on chromosome 11q13.2.
Identifier: DOID:0110942
Synonyms: Albers-Schonberg Disease, Autosomal Recessive; infantile malignant osteopetrosis 1; Marble Bones, Autosomal Recessive; OPTB1; TCIRG1-RELATED CONDITION; TCIRG1-RELATED DISORDERS
Parent terms: is a autosomal recessive disease; is a osteopetrosis
Evidence codes: IEA electronic annotation; IMP mutant phenotype; ISS sequence or structural similarity

Associated genes (2):
- STV1 (H(+)-transporting V0 sector ATPase subunit a): implicated via orthology, IEA based on TCIRG1 (Hsa), Tcirg1 (Mmu)
- VPH1 (H(+)-transporting V0 sector ATPase subunit a): implicated, IMP PMID:31111556; ISS based on TCIRG1 (Hsa) PMID:31111556 | implicated via orthology, IEA based on TCIRG1 (Hsa), Tcirg1 (Mmu)
